Relations of Homo sapiens ZNF286A in curated interaction databases, through Pathway Commons

ZNF286A interacts with ADPRH (BioGRID) [PMID 33961781]; BAG6 (IntAct/BioGRID) [PMID 26496610]; BYSL (IntAct/BioGRID) [PMID 32296183]; CARD10 (IntAct/BioGRID) [PMID 32296183]; CBX6 (BioGRID) [PMID 33961781]; DMWD (IntAct) [PMID 32814053]; ECI2 (IntAct/BioGRID) [PMID 28514442]; HERC2 (IntAct/BioGRID) [PMID 28514442, 33961781]; HNRNPD (IntAct/BioGRID) [PMID 26496610]; HOXB5 (IntAct/BioGRID) [PMID 32296183]; HTT (IntAct) [PMID 32814053]; KRT40 (IntAct/BioGRID) [PMID 25416956]; KRTAP10-1 (BioGRID) [PMID 25416956]; KRTAP10-5 (IntAct/BioGRID) [PMID 25416956]; KRTAP10-9 (IntAct/BioGRID) [PMID 32296183]; NEURL4 (IntAct/BioGRID) [PMID 28514442, 33961781]; PICK1 (IntAct/BioGRID) [PMID 32296183]; REN (BioGRID) [PMID 33961781]; RNF4 (BioGRID) [PMID 29180619]; RNPS1 (IntAct/BioGRID) [PMID 32296183]; RPL26L1 (IntAct/BioGRID) [PMID 28514442, 33961781]; RPS6 (IntAct/BioGRID) [PMID 29568061]; SGTB (IntAct/BioGRID) [PMID 26496610]; SPRED1 (IntAct) [PMID 32814053]; SRRM4 (IntAct/BioGRID) [PMID 32296183].
ZNF286A interacts with SYNCRIP (IntAct/BioGRID) [PMID 26496610]; TRIM41 (IntAct/BioGRID) [PMID 32296183]; TSPYL2 (IntAct/BioGRID) [PMID 32296183]; ZNF121 (IntAct/BioGRID) [PMID 28514442, 33961781]; ZNF587 (IntAct/BioGRID) [PMID 32296183]; ZNF792 (IntAct/BioGRID) [PMID 32296183].